Compound: Akt inhibitor IV
Species: Homo sapiens
Database: Probes & Drugs

Targets (15):
- AKT1 (AKT serine/threonine kinase 1): cellular pActivity 6.5
- AKT2 (AKT serine/threonine kinase 2): cellular pActivity 6.5
- AKT3 (AKT serine/threonine kinase 3): cellular pActivity 6.5
- BCL2A1 (BCL2 related protein A1): biochemical pActivity 4.88
- CAWG_05553: cellular pActivity 5.12
- FFP: biochemical pActivity 4.57
- FTL (ferritin light chain): biochemical pActivity 5.15
- GLA (galactosidase alpha): biochemical pActivity 4.3
- KMT2A (lysine methyltransferase 2A): biochemical pActivity 5.15
- MEN1 (menin 1): biochemical pActivity 5.15
- RORC (RAR related orphan receptor C): biochemical pActivity 5.48
- SKA: biochemical pActivity 5.16
- UBE2N (ubiquitin conjugating enzyme E2 N): biochemical pActivity 5.07
- UCHL1 (ubiquitin C-terminal hydrolase L1): biochemical pActivity 4.3
- USP2 (ubiquitin specific peptidase 2): biochemical pActivity 4.55
